MCRIP2
Homo sapiens, miEAA, miRTarBase mature

microRNAs (48):
hsa-miR-18a-5p, hsa-miR-4292, hsa-miR-7853-5p, hsa-miR-105-5p, hsa-miR-5580-5p, hsa-miR-7160-5p, hsa-miR-4735-3p, hsa-miR-18b-5p, hsa-miR-7162-3p, hsa-miR-5189-5p, hsa-miR-1285-3p, hsa-miR-6860, hsa-miR-4468, hsa-miR-3187-5p, hsa-miR-548q, hsa-miR-5584-5p, hsa-miR-548g-5p, hsa-miR-6132, hsa-miR-612, hsa-miR-939-3p, hsa-miR-548x-5p, hsa-miR-6075, hsa-miR-548f-5p, hsa-miR-6510-5p, hsa-miR-128-3p,
hsa-miR-6836-5p, hsa-miR-6791-5p, hsa-miR-4656, hsa-miR-1302, hsa-miR-4298, hsa-miR-483-5p, hsa-miR-3913-5p, hsa-miR-19a-3p, hsa-miR-4665-3p, hsa-miR-3148, hsa-miR-6801-5p, hsa-miR-216a-3p, hsa-miR-760, hsa-miR-548aj-5p, hsa-miR-6507-3p, hsa-miR-548aw, hsa-miR-4308, hsa-miR-3122, hsa-miR-3681-3p, hsa-miR-1468-3p, hsa-miR-19b-3p, hsa-miR-4668-5p, hsa-miR-4446-3p
